Organism: Homo sapiens
Source: ChEA3, ReMap ChIP-seq library
Content: genes near the strongest ChIP-seq peaks of the factor, merged over experiments

Putative targets (1445):
LINC02288, SCHIP1, MIR3619, CRABP2, IRF2BPL, ID3, CRIP2, CDC42EP4, GSE1, RARA, METTL25B, ISG20L2, CRIP1, TTYH3, LINC02268, MIRLET7A3, MIR4763, PRCD, MIRLET7B, CXXC5-AS1, TEDC1, ELN, ASIC4, MIR4740, CXXC5,
MRPL24, RARA-AS1, MIR4316, TCEA2, SOX18, STRA6, KCNH2, GMPPA, PLEKHH3, BAHCC1, LINC02048, MIR4669, CYB561, LINC00887, TGFBI, MIDN, PDGFRB, CCDC33, ATP5F1D, IGFBP4, PRCC, HSP90AB1, ID1, MIR3193, CYGB,
CNTNAP1, SLC29A1, CBARP, MIR661, TUBG2, SREBF1, HSPB1, TMEM198, CHPF, ARHGEF17, TMEM105, CIRBP, SYNPO, CCR10, ITGA3, LINC00963, ACTB, ASPSCR1, MIR6787, ABLIM1, LAMA5, LINC00482, E2F2, NOTUM, MIR5684,
MTSS2, IRF2BP2, LINC01270, JUNB, LRRC45, MYMX, CDK5, MIR33B, CENPX, SLC4A2, MIR6777, ENTPD2, TRERNA1, LINC00677, NOS3, TNFAIP2, SOCS3, TPM1-AS, ATOH8, LINC02139, PIM3, MYADML2, ASIC3, MIR6813, MXRA7,
NPDC1, KRT80, NANOS3, PYCR1, NFIC, SLC16A3, ELN-AS1, BMF-AS1, LINC01638, HS1BP3-IT1, MIR6821, MIR3132, MAFK, FASTK, PRR34, MIRLET7BHG, LINC01629, PRR34-AS1, NHERF2, RNY4P36, TFAP4, CIRBP-AS1, SNHG16, FSCN1, TMEM184A,
SERTAD4-AS1, TMUB1, TMEM51, MIR3186, TMEM51-AS1, TMEM51-AS2, MILIP, MIR4647, MAFG, RN7SL752P, SERTAD4, LINC00899, IL40, MIR23A, MIR27A, MALAT1, RGS19, GIT1, AGAP3, SNORD1C, LINC01271, MIR24-2, OPRL1, RAC3, BAIAP2,
CDX1, BAIAP2-DT, SAMD11, ANKRD13B, RNU6-384P, MDS2, RN7SL219P, SAPCD2, C20orf204, MIR4648, RPS21, PRDX2, NES, MIR619, TMC6, NEAT1, NCOR2, ABCB8, TMC8, MIR3188, SMCR5, LINC02874, LINC00592, JUND, DBP,
RN7SL381P, TPM1, NTN3, RNA5SP45, NPW, FAM174C, ZNF598, PPP1R9B, TBC1D24, ATG9B, SNORD1B, TBX2, HDGF, RHBDF2, EMILIN1, TNS3, INF2, LINC02036, SNORD1A, LINC00311, EEIG1, ADORA2A, MIR152, PIGQ, NHLRC4,
PEAR1, SLC35B2, ASS1, SIRT7, SLC38A10, JMJD6, METTL23, SGCA, OST4, NOL3, COPZ2, CERK, GASAL1, RAI1-AS1, S100A6, IMP3, RNU6-236P, S100A5, EXOC3L4, SNX33, PHLDA3, SEMA3F, EDN2, MIR4492, SEMA3F-AS1,
HM13-AS1, LFNG, LKAAEAR1, PRR35, TBX2-AS1, ST3GAL2, ENG, CCDC9B, LINC02875, CCDC57, PSMG3-AS1, S100A3, SAMD14, LINC02044, AHDC1, RPL18, WDR90, BCOR, SPSB4, RNASEH2A, LINC02037, HSF4, ITGB5-AS1, SPHK2, CIC,
UAP1L1, MIR4505, FUT7, S100A4, IER2, STX10, LINC00840, LINC02289, MAPK11, HES1, ID2, RHOF, LAMA5-AS1, MIR4289, PSMG3, CSNK1D, MIR6071, IQCN, DDIT4-AS1, CYB5D1, RNU6-157P, LINC01089, TLCD1, CLCF1, NEK8,
SETD1B, DDIT4, RN7SL811P, PCYT2, MIR326, DCXR, VSTM2L, MIR4672, TMEM88, TLE6, RCOR2, CUEDC1, TRADD, PPP1R15B, ZFP36L2, RN7SL236P, FBXL8, CA11, LINC01730, MIR612, MIR6768, ARID3A, ZCCHC24, DNAJB8, CACNG4,
ID2-AS1, LINC01126, RNU1-38P, MIR548V, PLEKHG5, PEDS1, CD248, MATCAP1, RN7SL104P, PEDS1-UBE2V1, MIR4710, NFE2L1, LINC00525, TRAF4, LINC00184, LINC01819, RALGDS, ABCA2, PTMA, KHK, DNAJB8-AS1, CSRNP1, SNORD4B, ADGRB2, NDST1-AS1,
UPK2, RNU6-1304P, NDST1, MNT, PHGR1, SNORD42A, DPM2, SNAI1, SPEG, RNA5SP392, GATA2-AS1, BCL9L, MAPK12, MIR181C, ADAMTSL2, RN7SKP239, MCRIP2, LINC01354, SYNGR2, CARD10, RN7SL356P, MIR181D, SACK1E, MYMK, ANKRD33B,
MIR4254, SNORD4A, LINC01686, METRN, METTL26, BCAR1, MIR1302-7, CACNA1G, CDC6, DUSP7, CACNA1G-AS1, ACE, ANTKMT, NAT9, RHOT2, RNU6-242P, LINC02908, SLC38A12, FOSB, COL5A1-AS1, RNU6-23P, RXRA, SYNJ2-IT1, MVP, TSC2,
PAGR1, KISS1R, LINC01273, SULF2, AK1, RGS16, ECE1, FBXL16, TSPAN4, POLR2L, ZMIZ1, NPB, NTHL1, POLD4, PLXNB2, LINC01970, ZMIZ1-AS1, MIR1293, TLE5, ADGRA2, SNORD42B, CD151, RBMS3-AS3, RNU2-31P, COL16A1,
AGBL5-IT1, EFNA2, PLCD3, ACBD4, ZNF775, FAM222A, MIR346, NHERF1, LINC00316, CORO6, MIR3615, AHNAK, LTBP3, MFSD11, DISP2, STUB1, SMAD3, SERPINE1, RNA5SP296, PRRT2, RN7SL706P, INSRR, JMJD8, PDLIM4, RHBDL1,
PDGFC, TEDC2, VEZF1, RPL23A, RN7SL215P, ERF, SFXN3, MIR1244-1, PDZD7, GATA2, MIR636, TNS1, LINC01569, RNU6-501P, KAZALD1, C11orf96, R3HDM4, PRR19, CD7, AP5S1, MIR5191, MIR4284, UNC5B-AS1, KANK2, RNU6-968P,
LINC02137, GPSM1, PDK2, SRSF2, ALG12, RAB34, RNU6-1238P, LINC01151, UNC5A, LPCAT2, MAN1B1-DT, MRC2, EEF2K, AFAP1, REPIN1, INAFM2, MAN1B1, WDR24, CEP295NL, RNU6ATAC2P, CRELD2, ABCA7, LOXL1-AS1, CRTC2, ENTPD8,
CARMN, LOXL1, CREB3L2, RHOBTB3, HAGHL, CCDC78, WNT10A, MIR3190, ACTG1, RIN1, MIR7114, ZNF395, TRIM2, PAFAH1B3, AKR1D1, BDKRB1, RN7SL385P, SLC22A4, SNORD60, MIR6737, TRAJ32, HAUS7, B3GNT9, HOXC4, PLXND1,
LGALS1, RUNX1T1, SNHG19, BGN, TRAJ31, TRAJ30, TRAJ29, TRAJ28, BMF, CAMKK1, RN7SL473P, TRAJ33, CPN2, PDLIM2, ERCC1, TRAF7, COL1A1, TRAJ27, S100A2, PDXP, ARC, PRRX1, MFNG, CDK18, WFIKKN1,
C8orf58, TRAJ34, RN7SL600P, DNLZ, KLF16, CCN5, SECTM1, EXOC3L1, DNAJB12, MIR365B, SSBP4, MIR4725, ALYREF, TMEM119, SLC48A1, RNU6-1226P, GET4, BBC3, AVPR2, SLC2A1-DT, LINC01971, DENND4B, FSCN2, TRAJ35, P4HA2,
SLC2A1, IGSF9B, IL17B, STX1A, CSRP1, TMEM9, PRR7-AS1, NFKBID, TUBB3, PGS1, CBX8, LIMK1, SMAD7, SNORA70, CHD3, ZNF48, UNC5C, KAT8, PRR7, MIR6088, PIP5KL1, HCST, ANAPC11, NAA38, ODAD1,
MYCNOS, CRACR2B, LINC01836, WNT7B, MAZ, TRAJ36, CABP7, UNC13D, EMP3, SEPTIN11, SEMA4A, LRRC25, COL5A1, MIR5193, PLXNA1, TRAJ26, HOXC8, RNU6-25P, NTRK1, INKA1, ADAMTSL4-AS1, MIR1245A, GSEC, RNU6-147P, ST3GAL4,
SNORD125, MIR6747, EPHB3, TRAJ37, NR1D1, ZBTB7B, LMNA, RN7SL688P, BTG2, TRAJ25, BTG2-DT, XXYLT1, COL9A3, ANXA2, MIR3189, PRPSAP1, SH2D2A, TNS2, KRT7, MLXIP, RBP1, AP3D1, SRP9, PSAP, LIF-AS1,
TRAJ38, MIR21, DOT1L, NSMF, FCSK, MIR365A, LCN8, ZNRD2-DT, ZNRD2, MYCN, SCYL1, HM13, LAMB1, TRAJ39, LINC01977, LINC00163, TGFB1, LINC01348, NAA40, JUP, COL3A1, SNORA17A, FAAP100, E2F4, TMEM91,
LINC00619, ASB6, RN7SL398P, GADD45B, MCL1, MEX3A, CREB3L4, MIR551A, SNHG7, TRAJ24, BCKDK, NR2F1-AS1, TCF20, GLRX5, RNU6-487P, KCNT1, MIR6843, SCARNA13, CCAR2, WBP2, MIF4GD, MT-TR, MT-ND4L, MT-ND4, MT-ND3,
MT-TG, MEF2D, TOB1, SH2D3C, VAV2, RAPGEF3, FAM89B, PDXK, NFKBIE, TRAJ40, MT-TH, LINC00523, MT-TS2, TSHZ1, TRAJ23, USP2, MT-TL2, RPL29, MT-ND5, USP2-AS1, LINC00165, RN7SKP115, TIMP2, MIR143, MT-CO3,
DOK4, ATP2B3, MYO18A, RPL10, RNU6-1291P, CD63, SLC39A1, MT-ATP6, HEXIM1, MT-ATP8, MIR5189, MT-TK, CDK9, SEPTIN1, LINC02098, KCNK15, PTGR3, KCNK15-AS1, SLC1A5, MIR3960, MKNK2, NECTIN1, OMP, SNHG10, MT-CO2,
KDM6B, EEF1G, CLU, HNRNPL, MT-TD, MT-TS1, MIR4269, RNU7-124P, HOXC-AS1, ARHGDIA, CAPN5, ABCC3, TRAM2, TRAJ41, LCN15, WNT6, PTBP1, LCN6, SYTL3, MIR6757, RAMP1, TRAM2-AS1, TOB1-AS1, MAB21L1, GJC2,
DYNLT1, PLD1, MLLT10, MIR6722, NR2F1, NR4A3, GACAT3, BCL3, ALKBH3-AS1, WNT11, LCN10, SIPA1, ATXN1, MC1R, GSN-AS1, PRIM2, MT-CO1, MT-TY, CARD19, REXO1, S100A10, MT-TC, SPATA20, MT-TN, TRAJ42,
DMPK, MT-TA, ARHGAP45, MIR3176, BIN1, MT-TW, RNU6ATAC7P, RAB40C, MYL11, LRRC71, FOXS1, ARRB1, C20orf181, LENEP, OGDH, CPLANE2, CDHR4, TBC1D10C, MT-ND2, MT-TM, MT-TQ, GPR84, MT-ND6, MT-TI, SPHK1,
MIR193B, MIR6779, SYNGR3, MT-TE, MT-CYB, MIR145, RPS10P7, HOXC-AS2, TRAJ43, BMP1, TRAJ22, LYL1, SKIDA1, UBTF, INHA, TBC1D10B, FAAP20, TEAD1, MT-ND1, ARHGEF19, MT-TL1, RNU6-1136P, PIEZO1, HCN2, ARHGAP4,
HDAC10, MAP2K3, SH3TC1, MIR4690, UNC5B, INTS1, LINC01303, RN7SL744P, FAM163B, TRAJ44, VAC14-AS1, CLMP, ABHD16B, PC, PROCA1, NAA10, RPPH1-3P, LINC01411, JADE2, PHLDB1, SIX5, HOXC9, LIF, ACLY, RN7SL619P,
RNU4-47P, ODAD4, SOHLH1, CYP2W1, KLF6, RAB26, PRSS8, IBA57-DT, GGA3, IBA57, TLE2, RN7SL44P, GJD3, NOL12, LINC02580, TLE4, MT-TT, UBA7, TRAJ45, RASL10A, CNN2, CRELD1, RNU6-450P, FLAD1, MRPS7,
MT-TP, HMG20B, IGFN1, ISLR, MRPL34, LINC01775, SEMA3C, TUFT1, EPS15L1, MYOZ3, TRAJ46, BRMS1, POLRMT, LRP11, ABHD15, MFSD12, CCDC85C, RN7SL624P, MT-RNR2, MT-TV, MIR4258, CABLES2, TMED4, EHBP1L1, MIR193BHG,
MIR193A, TRAJ47, TAFAZZIN, PNPLA2, LGI3, NOXA1, CARHSP1, COX4I2, DLGAP1-AS2, TRAJ21, DLK1, EXD3, CLDN14, CKS1B, SFTPC, SEMA6A-AS1, RNU6-1098P, SHC1, EPHB4, PRRC2B, DPYSL3, LINGO3, RERG-AS1, DNASE1L1, EMD,
RNU7-38P, DNM3OS, SLC12A9, SH3BP2, OGFR-AS1, RET, DYNC1H1, P4HB, RN7SL402P, NOC2L, MIR199A2, TYROBP, SPACA4, RTN4, SPC24, MT-RNR1, CRISPLD2, PRMT2IP, LINC02213, GREP1, MT-TF, DM1-AS, RN7SKP198, PTPRH, FBXL15,
MIR196A2, OGFR, PLOD1, TRAJ20, WDR38, NOD1, FGF22, H1-8, USHBP1, FEV, KIAA2013, SERTAD1, DIPK1B, PTMS, RNU6-993P, DBN1, OBSL1, GSK3A, STK11, APC2, ANKLE1, RNU6-920P, B9D2, RN7SKP250, CDK15,
MIR3141, TRAJ48, GDF15, NDRG4, NDUFS7, TP53I13, RDH5, NOCT, MIR4489, CDC25B, CCDC159, MLF2, ANKRD40, CENPB, RNU7-107P, HOXC6, MIR6784, RAB3D, TMEM205, PKMYT1, RHBDF1, GARIN4, SGCE, ST7-AS2, PSD,
GUK1, RN7SL570P, MPG, PEG10, MIR6504, EPHA2, TPD52L2, TK1, AGBL5-AS1, TRIM47, MIR7845, ABHD14B, AFMID, SSH1, ACY1, RN7SL443P, TILAM, TRAJ19, PPM1N, MIR6822, LINC02323, SRSF1, TCEA3, GFER, NOXO1,
KCNMA1-AS2, TRAJ49, SBNO2, FUZ, KLF7, RAD23A, KRT7-AS, B4GAT1, RNU6ATAC18P, MIR6782, GPS1, KLHL17, ZBTB18, LINC01840, TRIP6, NR2F6, TRAJ18, BRAT1, SLC12A9-AS1, MIR554, MED25, LINC00578, ZNF580, GOLGA7, LINC02898,
MB, COX19, MIR4309, RPS15, ZNF581, LBR, KIF26A, ARVCF, ITPKC, NDUFS8, FPGS, DDR2, ABHD2, LINC02280, LINC00608, SVIL, SOX9, PRRT3-AS1, NCS1, RN7SL30P, RNU6-195P, RAD23B, BABAM1, MIR4257, TANGO2,
RNU6-15P, TRAJ50, RNU6-537P, SEMA4B, KLF10, ALDH3B1, LINC02080, LINC02205, LMNB2, CRYBA2, GINS2, MIR6875, MIR148B, TEX19, MGAT1, SLC39A14, PPCDC, PRICKLE2-AS3, TUSC2, RFNG, HEXIM2, MAT2A, NINJ1, RN7SL346P, GADD45GIP1,
MIR7113, USP36, C11orf86, PDIA5, MIR6515, GNAT2, FLNC-AS1, LINC00327, RASL11B, DMWD, CCND1, ATP6V1F, ZNF784, CNTFR-AS1, BBOX1-AS1, MIR6855, GDF11, MIR4691, SPACDR, COQ8B, KRT86, CALR, MIR9-3HG, BSG, BEST2,
ZNF865, GSTM4, MIR4296, COLGALT2, RN7SL116P, CEP44, RPP25, SNUPN, ISYNA1, SLC2A6, RFX1, TRAJ17, SCAMP5, PCOLCE, GINS4, TMEM141, ADAP1, CCDC106, LASP1NB, MAP1LC3B, MYO10, NIBAN2, RNU6-2, PICSAR, P2RY6,
TBC1D22A, MIR6730, PFN1, RN7SL750P, OSBPL5, TMEM145, TRAK2, DAO, ANKMY1, STK40, REEP4, MIR6726, TKFC, NUMBL, LINC01280, LINC00877, CDON, IGF2BP3, RNPEPL1, PCOLCE-AS1, PRRT4, HYAL2, LAG3, FLNA, HDAC5,
LINC01460, PSRC1, TMEM259, PRRT3, DNMT3A, MIR6883, SOX12, MIR4674, CLIP2, NAGLU, NALT1, MIR8085, HES7, C9orf50, DDA1, TTYH2, ASPH, CDC42BPG, MIR3180-5, MIR4470, TUBGCP6, DLGAP1-AS1, FBXO8, CELSR2, MIR4686,
TRAPPC9, RN7SL541P, RNU6-882P, GNG8, TMEM151A, ZNF771, FRMD8, PCGF1, CARD9, CEBPB, PTGIS, TH, NOTCH1, ENO3, RBM20, CPA1, FOXN3-AS1, GNA11, MAGEF1, RN7SKP266, SPAG7, PKD1, IL17RC, C1QTNF1-AS1, MIR5093,
ST6GALNAC4, PTOV1, MIR760, MIR1301, TOP2A, RASSF1-AS1, LINC00398, BTBD2, C3orf36, FIZ1, PLEC, MPRIP, BCAR3, ABHD8, PER1, TCIRG1, RNU6-1138P, PSD2-AS1, C1orf198, HOXC-AS3, PTOV1-AS1, LZTS2, L1CAM, ADAMTSL4, RNU6-97P,
LINC01315, ZNF3, C5orf67, MIR6165, MIR6090, CARNS1, CEBPB-AS1, DDX56, MIR3137, VPS9D1-AS1, SPPL2B, LSM7, HAPLN2, AP2S1, MIR6800, TOR2A, SCX, MTOR-AS1, FASN, ING5, MIR6886, ELMO3, SLCO4A1, CIAO3, HOXC10,
SPRY4-AS1, MRPS23, COX6B2, TRAJ16, B9D1, ST6GALNAC6, RN7SL36P, SH3RF1, MAPK7, TNRC18, TRAJ52, KRT19, USP3, TES, XXYLT1-AS2, MIR4799, LINC01802, LAPTM4A, MIR214, RNU6-178P, LINC01353, INS, MIR4777, INS-IGF2, ZNF524,
VPS28, MYLK2, LBX2, PELATON, TMEM100, MRGBP, MIR6864, SPATA9, PPP1R35, GAS2L1, SNORA52, PTCH1, ZNHIT1, RNASEL, MIR4745, HOXC5, TACC3, SH3BP1, TMEM129, LINC01213, COPS6, SPRY4, DUSP28, CGN, TSC22D4,
SLC25A25, NAIF1, LBX2-AS1, VKORC1, SPATA2L, ARMC7, MIR6865, ITGA7, BLOC1S1, FARSA, P3H4, LBHD2, MIR455, PUSL1, MIR645, ACTN1, HAPLN3, SLC25A45, SCARF2, FAM184A, PLOD3, FKBP10, KMT5C, HTRA3, NUAK1,
BCAN, MIR4451, ARHGEF19-AS1, MIR4749, RNU6-225P, FRZB, AVPI1, CCDC183, COL6A1, SNORA50C, MIR3074, LINC02872, MIR2277, SLC39A4, ACTN1-DT, LINC02247, PLEKHG2, SNORD104, C1QTNF1, YIF1A, RASSF1, SNHG25, SPON2, F12, RHOB,
ELFN1-AS1, PRICKLE1, MIR339, ZMYND10-AS1, SH3GLB2, LINC01700, GPATCH4, FLNC, LINC01094, CTDSP2, RN7SKP110, ZNF276, SERTAD3, SLC25A19, HR, MFAP4, MLLT1, PLPPR2, VPS9D1, RNU6-1324P, ALOXE3, DLEU1, OCEL1, HYAL1, PLCB2,
PPP1CA, ABHD14A-ACY1, EPN3, MIR606, MGP, PPM1D, MRPL58, GAMT, UNC93B1, ANGPTL4, TMEM151B, CDC42EP1, ABCC2, ACAP3, GADD45A, MIR27B, MEIS2, SELENOO, TJP2, IGFBP2, PIDD1, MIR615, TLX2, SPEF1, TMEM86B,
RPLP2, GBGT1, SLC25A10, LINC02111, PEAK3, NEFL, FLRT1, TRAF3IP2, MIR138-2, CTBP1-AS, MIR23B, RN7SL265P, IQCE, HDDC3, ETV5, B3GNT7, ADRB1, DDX47, PTGIR, TLE3

Transcription factor: TWIST1 (twist family bHLH transcription factor 1)
